GO term: myosin V complex
Species: Canis lupus familiaris
Database: Gene Ontology annotations
Description: A myosin complex containing a dimer of class V myosin heavy chains and associated light chains; involved in intracellular transport. Myosin V is a dimeric molecule consisting of conserved motor domains followed by 6 IQ motifs which bind specific light chains and calmodulin. The tail domain is important for cellular localization and cargo binding and can be divided into an alpha-helical coiled coil region and a C-terminal globular region.
Identifier: GO:0031475
Parent terms: is a unconventional myosin complex
Aspect: cellular component
Evidence codes: IEA electronic annotation

Genes annotated directly (1):
- DYNLL2 (dynein light chain LC8-type 2): part of, IEA
